# Neutrophil extracellular trap formation

Organism: Rattus norvegicus
Source: miEAA, KEGG mature

microRNAs (17):
rno-miR-124-3p, rno-miR-141-3p, rno-miR-144-3p, rno-miR-146a-5p, rno-miR-181c-5p, rno-miR-199a-5p, rno-miR-21-5p, rno-miR-24-3p, rno-miR-27a-3p, rno-miR-290, rno-miR-29a-3p, rno-miR-30c-1-3p, rno-miR-344b-1-3p, rno-miR-350, rno-miR-384-5p, rno-miR-542-3p, rno-miR-9a-5p
